# detection of cell density

Organism: Homo sapiens
Source: Gene Ontology annotations
Aspect: biological process
Evidence codes: IEA electronic annotation

The series of events in which information about the density of cells in a population is received and converted into a molecular signal.

Genes annotated directly (1):
- ATF2 (activating transcription factor 2): involved in, IEA

Further genes annotated to more specific terms (8):
CDHR2, FAP, LATS2, PAK1, PTPRJ, SMO, STK3, TSPO

Identifier: GO:0060245
Parent terms: is a detection of biotic stimulus
Child terms with annotated genes: contact inhibition (8)
